Gene list: GOBP_DEPHOSPHORYLATION
Species: Mus musculus
Database: MSigDB 2026.2.Mm, GO biological process
Description: dephosphorylation
Exact source: GO:0016311

Members (177):
Acp3, Acp4, Acp5, Adora1, Akap1, Akp3, Arpp19, Bag4, Bcl2, Bglap, Bglap2, Bglap3, Bmp2, Bpnt1, Bpnt2, Btrc, Ccdc159, Cdc14b, Cdk5rap3, Chp1, Chp2, Chrm5, Ctdnep1, Ctdp1, Ctdsp1,
Ctdsp2, Ctdspl2, Cttnbp2nl, Drd2, Dusp1, Dusp10, Dusp11, Dusp12, Dusp13b, Dusp15, Dusp16, Dusp18, Dusp19, Dusp2, Dusp21, Dusp23, Dusp26, Dusp28, Dusp29, Dusp3, Dusp4, Dusp5, Dusp6, Dusp7, Dusp8,
Ephx2, Epm2a, Eya1, Eya2, Eya3, Fam220a, Fbxw11, Fig4, Igbp1, Il3, Ilkap, Impa1, Impa2, Inpp1, Inpp4b, Inpp5a, Inpp5b, Inpp5d, Inpp5e, Inpp5f, Inpp5j, Inpp5k, Inppl1, Iqgap1, Itga2,
Mast3, Mprip, Mtm1, Mtmr1, Mtmr2, Mtmr3, Mtmr4, Mtmr6, Mtmr7, Mtmr9, Nceh1, Nt5c, Ocrl, Pdp1, Pdp2, Pdxp, Phlpp1, Phlpp2, Pip4p1, Pip4p2, Plpp1, Plpp2, Plpp3, Plpp4, Plpp5,
Plpp6, Plppr1, Plppr2, Plppr3, Plppr4, Plppr5, Ppm1a, Ppm1b, Ppm1d, Ppm1e, Ppm1f, Ppm1g, Ppm1j, Ppm1m, Ppp1ca, Ppp1cb, Ppp1cc, Ppp1r12a, Ppp1r17, Ppp1r42, Ppp2ca, Ppp2cb, Ppp2r1a, Ppp2r2a, Ppp2r3c,
Ppp2r3d, Ppp3ca, Ppp3cb, Ppp3cc, Ppp3r1, Ppp4c, Ppp4r3a, Ppp4r3b, Ppp5c, Ppp6c, Pten, Ptpn1, Ptpn11, Ptpn12, Ptpn13, Ptpn2, Ptpn22, Ptpn5, Ptpn6, Ptpn7, Ptpn9, Ptprb, Ptprc, Ptprf, Ptprj,
Ptprk, Ptprr, Ptprs, Ptprt, Ptpru, Ptprz1, Rgn, Rpl5, Sacm1l, Sdhaf2, Sgpp1, Sgpp2, Smad3, Smg5, Src, Ssh1, Ssh2, Stk11, Synj1, Synj2, Thtpa, Timm50, Tmem132c, Tmem225, Tns2,
Ubash3b, Uri1
